Disease: Keutel Syndrome
Species: Rattus norvegicus
Database: Rat Genome Database disease ontology annotations
Identifier: DOID:9002991
Synonyms: KTLS; MGP-RELATED CONDITION; Pulmonic stenosis, brachytelephalangism, and calcification of cartilages
Parent terms: is a cartilage disease; is a calcinosis; is a syndrome; is a pulmonary valve stenosis; is a Congenital Hand Deformities; is a Multiple Abnormalities
Evidence codes: ISO sequence orthology

Genes annotated directly (1):
- Mgp (matrix Gla protein): ISO from OMIM; ISO from CTD PMID:21705322; ISO from ClinVar PMID:25741868; 1 more
